Organism: Homo sapiens
Source: Gene Ontology annotations
Aspect: molecular function
Evidence codes: IBA biological aspect of ancestor; IDA direct assay; IEP expression pattern; IMP mutant phenotype

Genes annotated directly (8):
- DAZAP1 (DAZ associated protein 1): enables, IMP PMID:10857750; IBA
- PATL1 (PAT1 homolog 1, processing body mRNA decay factor): enables, IDA PMID:20826699
- ATXN1 (ataxin 1): enables, IDA PMID:11136710
- PNPT1 (polyribonucleotide nucleotidyltransferase 1): enables, IDA PMID:18083836
- MCRS1 (microspherule protein 1): enables, IDA PMID:16571602
- FMR1 (fragile X messenger ribonucleoprotein 1): enables, IEP PMID:10496225; IDA PMID:24204304; IDA PMID:7688265
- HNRNPDL (heterogeneous nuclear ribonucleoprotein D like): enables, IDA PMID:9538234
- HNRNPU (heterogeneous nuclear ribonucleoprotein U): enables, IDA PMID:8174554

GO term: poly(G) binding
Binding to a sequence of guanine residues in an RNA molecule.
Identifier: GO:0034046
Synonyms: poly(G) binding, within an RNA molecule; poly(rG) binding
Parent terms: is a poly-purine tract binding
